# Myeloid dendritic cell, Lung, Lung Adenocarcinoma

Organism: Homo sapiens
Source: CellMarker 2.0
Tissue: Lung
Condition: Lung Adenocarcinoma

Marker genes (3):
- FCER1A (Fc epsilon receptor Ia): experiment (PMID 34663877)
- CD1C (CD1c molecule): experiment (PMID 34663877)
- CLEC9A (C-type lectin domain containing 9A): experiment (PMID 34663877)

Cell Ontology: CL:0000782
Papers: Single-cell RNA sequencing reveals distinct tumor microenvironmental patterns in lung adenocarcinoma. Oncogene 2021 (PMID 34663877)
